Organism: Mus musculus
Source: DoRothEA, low-confidence levels D and E
Confidence scale: A (highest, curated) to E (lowest, predicted from motifs or co-expression)

Confidence E, positive mode of regulation (113):
- Mfn1 (mitofusin 1)
- Ankrd13c (ankyrin repeat domain 13c)
- Rmp64 (ribonuclease MRP subunit p64)
- Trpm7 (transient receptor potential cation channel, subfamily M, member 7)
- Dcun1d2 (defective in cullin neddylation 1 domain containing 2)
- Gtpbp10 (GTP-binding protein 10 (putative))
- Ccp110 (centriolar coiled coil protein 110)
- Usp33 (ubiquitin specific peptidase 33)
- S100pbp (S100P binding protein)
- Rufy2 (RUN and FYVE domain-containing 2)
- Angel2 (angel homolog 2)
- Zcchc8 (zinc finger, CCHC domain containing 8)
- Zfp354c (zinc finger protein 354C)
- Tmem67 (transmembrane protein 67)
- Tmem161b (transmembrane protein 161B)
- Trmt11 (tRNA methyltransferase 11)
- Nr2c1 (nuclear receptor subfamily 2, group C, member 1)
- Smc5 (structural maintenance of chromosomes 5)
- Vamp4 (vesicle-associated membrane protein 4)
- Rbsn (rabenosyn, RAB effector)
- Cebpzos (CCAAT/enhancer binding protein zeta, opposite strand)
- Lrig2 (leucine-rich repeats and immunoglobulin-like domains 2)
- Coa5 (cytochrome C oxidase assembly factor 5)
- Brwd1 (bromodomain and WD repeat domain containing 1)
- Rbak (RB-associated KRAB zinc finger)
- Elp2 (elongator acetyltransferase complex subunit 2)
- Mtx3 (metaxin 3)
- Klhdc1 (kelch domain containing 1)
- Sec61a2 (SEC61 translocon subunit alpha 2)
- Zfp9 (zinc finger protein 9)
- Zfp655 (zinc finger protein 655)
- Haus6 (HAUS augmin-like complex, subunit 6)
- Zkscan8 (zinc finger with KRAB and SCAN domains 8)
- Ccdc66 (coiled-coil domain containing 66)
- Tmx3 (thioredoxin-related transmembrane protein 3)
- Cep44 (centrosomal protein 44)
- Zfy2 (zinc finger protein 2, Y-linked)
- Acvr2a (activin receptor IIA)
- Mettl8 (methyltransferase 8, methylcytidine)
- Rab2b (RAB2B, member RAS oncogene family)
- Zfp280c (zinc finger protein 280C)
- Dpy19l4 (dpy-19 like 4)
- Prpf39 (pre-mRNA processing factor 39)
- Chic1 (cysteine-rich hydrophobic domain 1)
- Ptbp2 (polypyrimidine tract binding protein 2)
- Rps6kb1 (ribosomal protein S6 kinase B1)
- Rapgef6 (Rap guanine nucleotide exchange factor (GEF) 6)
- Nup43 (nucleoporin 43)
- Abhd18 (abhydrolase domain containing 18)
- Zfy1 (zinc finger protein 1, Y-linked)
- Cep57l1 (centrosomal protein 57-like 1)
- Rsbn1l (round spermatid basic protein 1-like)
- Paxbp1 (PAX3 and PAX7 binding protein 1)
- Zfp74 (zinc finger protein 74)
- Mfsd8 (major facilitator superfamily domain containing 8)
- Zdhhc17 (zinc finger, DHHC domain containing 17)
- Ago3 (argonaute RISC catalytic subunit 3)
- Pan3 (PAN3 poly(A) specific ribonuclease subunit)
- Zc3h6 (zinc finger CCCH type containing 6)
- Zfp30 (zinc finger protein 30)
- Zc3h8 (zinc finger CCCH type containing 8)
- Rragb (Ras-related GTP binding B)
- Cep83 (centrosomal protein 83)
- Tnks (tankyrase, TRF1-interacting ankyrin-related ADP-ribose polymerase)
- Atg12 (autophagy related 12)
- Bclaf3 (Bclaf1 and Thrap3 family member 3)
- Wdr33 (WD repeat domain 33)
- Pou6f1 (POU domain, class 6, transcription factor 1)
- Cox11 (cytochrome c oxidase assembly protein 11, copper chaperone)
- Klhl28 (kelch-like 28)
- Wdr75 (WD repeat domain 75)
- Mtf2 (metal response element binding transcription factor 2)
- Zfp451 (zinc finger protein 451)
- Dennd6a (DENN domain containing 6A)
- Eef1akmt2 (EEF1A lysine methyltransferase 2)
- Usp45 (ubiquitin specific petidase 45)
- Senp6 (SUMO/sentrin specific peptidase 6)
- Smad4 (SMAD family member 4)
- Glmn (glomulin, FKBP associated protein)
- Vps36 (vacuolar protein sorting 36)
- Fgfr1op2 (FGFR1 oncogene partner 2)
- Orc2 (origin recognition complex, subunit 2)
- Smad5 (SMAD family member 5)
- Gcfc2 (GC-rich sequence DNA binding factor 2)
- Hycc2 (hyccin PI4KA lipid kinase complex subunit 2)
- Pias2 (protein inhibitor of activated STAT 2)
- Zfp260 (zinc finger protein 260)
- Mbip (MAP3K12 binding inhibitory protein 1)
- Fra10ac1 (FRA10A associated CGG repeat 1)
- Crbn (cereblon)
- Mdm4 (MDM4 regulator of p53)
- Zfp780b (zinc finger protein 780B)
- N4bp2l2 (NEDD4 binding protein 2-like 2)
- Zfp14 (zinc finger protein 14)
- Rcor3 (REST corepressor 3)
- Zranb2 (zinc finger, RAN-binding domain containing 2)
- Zmym6 (zinc finger, MYM-type 6)
- Zfp790 (zinc finger protein 790)
- Zfp39 (zinc finger protein 39)
- Ddhd2 (DDHD domain containing 2)
- Dtwd1 (DTW domain containing 1)
- Lrch3 (leucine-rich repeats and calponin homology (CH) domain containing 3)
- Rnf146 (ring finger protein 146)
- Tm2d1 (TM2 domain containing 1)
- Mon2 (MON2 homolog, regulator of endosome to Golgi trafficking)
- Zfp383 (zinc finger protein 383)
- Mrpl42 (mitochondrial ribosomal protein L42)
- Micu3 (mitochondrial calcium uptake family, member 3)
- Cdadc1 (cytidine and dCMP deaminase domain containing 1)
- Alg10 (ALG10 alpha-1,2-glucosyltransferase)
- Zzz3 (zinc finger, ZZ domain containing 3)
- Rfxap (regulatory factor X-associated protein)
- Rc3h1 (RING CCCH (C3H) domains 1)

Transcription factor: Zfp566 (zinc finger protein 566)
